fumarate reductase (NADH) activity
Saccharomyces cerevisiae S288C, Gene Ontology annotations

Catalysis of the reaction: NAD+ + succinate = fumarate + H+ + NADH.

Identifier: GO:0016156
Parent terms: is a succinate dehydrogenase activity; is a oxidoreductase activity, acting on the CH-CH group of donors, NAD or NADP as acceptor
Aspect: molecular function
Evidence codes: IBA biological aspect of ancestor; IDA direct assay; IEA electronic annotation

Genes annotated directly (2):
- OSM1 (fumarate reductase): enables, IDA PMID:9587404; IEA; IBA
- FRD1 (fumarate reductase): enables, IDA PMID:8946166; IEA; IBA
